# EPHA5

Organism: Homo sapiens
Source: Harmonizome dataset Pathway Commons Protein-Protein Interactions
Set type: interacting protein
Association: protein-protein associations from low-throughput or high-throughput protein-protein interaction data
Measurement: association by data aggregation

EPH receptor A5. This gene belongs to the ephrin receptor subfamily of the protein-tyrosine kinase family. EPH and EPH-related receptors have been implicated in mediating developmental events, particularly in the nervous system. Receptors in the EPH subfamily typically have a single kinase domain and an extracellular region containing a Cys-rich domain and 2 fibronectin type III repeats. The ephrin receptors are divided into 2 groups based on the similarity of their extracellular domain sequences and their affinities for binding ephrin-A and ephrin-B ligands. Alternatively spliced transcript variants encoding different isoforms have been described. [provided by RefSeq, Aug 2013] (NCBI Entrez Gene Database, 2044)

Genes (93):
- FER (FER tyrosine kinase)
- PTK2B (protein tyrosine kinase 2 beta)
- CSNK1A1 (casein kinase 1 alpha 1)
- CDK1 (cyclin dependent kinase 1)
- CSNK1A1L (casein kinase 1 alpha 1 like)
- VAV3 (vav guanine nucleotide exchange factor 3)
- PHKG2 (phosphorylase kinase catalytic subunit gamma 2)
- EPHB4 (EPH receptor B4)
- FYN (FYN proto-oncogene, Src family tyrosine kinase)
- EFNA2 (ephrin A2)
- CDK12 (cyclin dependent kinase 12)
- CDK7 (cyclin dependent kinase 7)
- CSNK1E (casein kinase 1 epsilon)
- TRIM28 (tripartite motif containing 28)
- CSNK1D (casein kinase 1 delta)
- RAC1 (Rac family small GTPase 1)
- RHOA (ras homolog family member A)
- EPHA7 (EPH receptor A7)
- TBK1 (TANK binding kinase 1)
- MAPK3 (mitogen-activated protein kinase 3)
- EPHB2 (EPH receptor B2)
- CAMKK2 (calcium/calmodulin dependent protein kinase kinase 2)
- EFNA1 (ephrin A1)
- CDK9 (cyclin dependent kinase 9)
- NEK9 (NIMA related kinase 9)
- EFNA5 (ephrin A5)
- PRKDC (protein kinase, DNA-activated, catalytic subunit)
- NEDD4 (NEDD4 E3 ubiquitin protein ligase)
- MAP4K2 (mitogen-activated protein kinase kinase kinase kinase 2)
- YES1 (YES proto-oncogene 1, Src family tyrosine kinase)
- CSNK1G1 (casein kinase 1 gamma 1)
- CAMK2A (calcium/calmodulin dependent protein kinase II alpha)
- LYN (LYN proto-oncogene, Src family tyrosine kinase)
- ROCK2 (Rho associated coiled-coil containing protein kinase 2)
- ATR (ATR checkpoint kinase)
- CSNK1G3 (casein kinase 1 gamma 3)
- HCK (HCK proto-oncogene, Src family tyrosine kinase)
- SGK1 (serum/glucocorticoid regulated kinase 1)
- ABL1 (ABL proto-oncogene 1, non-receptor tyrosine kinase)
- AURKA (aurora kinase A)
- NLK (nemo like kinase)
- RPS6KA3 (ribosomal protein S6 kinase A3)
- FGR (FGR proto-oncogene, Src family tyrosine kinase)
- CDK2 (cyclin dependent kinase 2)
- SRC (SRC proto-oncogene, non-receptor tyrosine kinase)
- BLK (BLK proto-oncogene, Src family tyrosine kinase)
- TNK1 (tyrosine kinase non receptor 1)
- CDK3 (cyclin dependent kinase 3)
- PLK1 (polo like kinase 1)
- TYK2 (tyrosine kinase 2)
- EFNA3 (ephrin A3)
- RHOB (ras homolog family member B)
- MAP3K2 (mitogen-activated protein kinase kinase kinase 2)
- PRKCG (protein kinase C gamma)
- EPHB1 (EPH receptor B1)
- INSR (insulin receptor)
- MAPK14 (mitogen-activated protein kinase 14)
- ATM (ATM serine/threonine kinase)
- RPS6KA4 (ribosomal protein S6 kinase A4)
- MTOR (mechanistic target of rapamycin kinase)
- MELK (maternal embryonic leucine zipper kinase)
- EFNA4 (ephrin A4)
- PAK4 (p21 (RAC1) activated kinase 4)
- PRKAA1 (protein kinase AMP-activated catalytic subunit alpha 1)
- RPS6KA6 (ribosomal protein S6 kinase A6)
- TEC (tec protein tyrosine kinase)
- PKM (pyruvate kinase M1/2)
- PTK2 (protein tyrosine kinase 2)
- STAT3 (signal transducer and activator of transcription 3)
- CSK (C-terminal Src kinase)
- IGF1R (insulin like growth factor 1 receptor)
- CAMK2D (calcium/calmodulin dependent protein kinase II delta)
- VAV2 (vav guanine nucleotide exchange factor 2)
- AURKB (aurora kinase B)
- ABL2 (ABL proto-oncogene 2, non-receptor tyrosine kinase)
- EPHB3 (EPH receptor B3)
- CSNK1G2 (casein kinase 1 gamma 2)
- NGEF (neuronal guanine nucleotide exchange factor)
- CDK5 (cyclin dependent kinase 5)
- MAP3K11 (mitogen-activated protein kinase kinase kinase 11)
- MAPK1 (mitogen-activated protein kinase 1)
- SLK (STE20 like kinase)
- RHOC (ras homolog family member C)
- PIK3C2A (phosphatidylinositol-4-phosphate 3-kinase catalytic subunit type 2 alpha)
- FES (FES proto-oncogene, tyrosine kinase)
- MAPK15 (mitogen-activated protein kinase 15)
- ULK3 (unc-51 like kinase 3)
- STK16 (serine/threonine kinase 16)
- UBC (ubiquitin C)
- CAMK2B (calcium/calmodulin dependent protein kinase II beta)
- RPS6KA1 (ribosomal protein S6 kinase A1)
- WEE1 (WEE1 G2 checkpoint kinase)
- EPHA2 (EPH receptor A2)

Link: http://www.ncbi.nlm.nih.gov/gene/2044
